GO term: establishment of protein localization to vacuole
Species: Rattus norvegicus
Database: Gene Ontology annotations
Description: The directed movement of a protein to a specific location in a vacuole.
Identifier: GO:0072666
Synonyms: establishment of protein localisation to vacuole
Parent terms: is a establishment of protein localization to organelle
Child terms with annotated genes: protein targeting to vacuole (40); protein transport to vacuole involved in ubiquitin-dependent protein catabolic process via the multivesicular body sorting pathway (6); neurotransmitter receptor transport, postsynaptic endosome to lysosome (2)
Aspect: biological process
Evidence codes: ISO sequence orthology

Genes annotated directly (1):
- Tnfaip3 (TNF alpha induced protein 3): acts upstream of or within, ISO

Further genes annotated to more specific terms (46):
Hspa8, Vps37b, Snx16, Sort1, Washc1, Laptm5, Sorl1, Gcc2, Vps37c, Nbr1, Mon1a, Ap4m1, Ncoa4, Rab7a, Scarb2, Gga3, Mon1b, Ptpn23, Snf8, Stam, Nedd4, Lhcgr, Smurf1, Zfyve16, Igf2r,
Pik3r4, Ap3b1, Lamp2, Vps54, M6pr, Gnptab, Hgs, Vps8, Sqstm1, Lyset, Vps28, Vps41, Ap3d1, Vps37d, Vps4a, Irgm, Clu, Vps53, Ndp, Vps36, Vps25
